Organism: Homo sapiens
Source: ChEA3 tissue library, endocrine glands
Content: genes co-expressed with the factor in samples of this tissue

Co-expressed genes (300):
ZNF207, UBR4, RLF, ATG14, PUM1, CCNT1, ADNP2, RP11-393I2.2, ZNF654, MARK2P8, SRP72P2, RP11-767N6.2, UBXN7, MXD1, CREBRF, RBM15, CELF1, KYAT1, CBX5P1, RNF114, ADAM20, ZNF292, TSC1, NEMP1, TET3,
NUFIP2, SBNO1, RBM27, DDX6, LCORL, CTD-2540L5.9, ZNF670, GEM, TRPM7, RASAL2, WDR26, TFAP2E, OVGP1, ZNF35, TEX10, ZNF300, MAP3K19, SIRT1, PPP1R15A, POLR3D, CHD2, ZFYVE26, CBL, DLX2, RP11-392O18.2,
SNAPC1, MTND5P26, HMGB1P14, RP11-529H22.1, DIP2B, CHD1, ELL, AOC2, ZBTB40, OSBPL8, ERBIN, HEXB, ZSCAN20, ZNF878, MEX3C, AC004945.1, SMG1, LY96, RP11-737O24.3, ARL5B, TMEM38B, KPNA4, SEC61A2, TMBIM6, SRFBP1,
ZBTB11, TCF24, FUBP1, POU2F1, GCNT7, WDR49, ASH1L, ATP13A3, RPL12P24, GPBP1L1, CCNT2, AC006355.3, ZSWIM6, KLHL11, SON, TMPRSS15, NFAT5, RP11-18B3.2, NEU1, FBXO28, RP11-456P18.2, GAPVD1, M6PR, GATAD2B, UBE4A,
MTCYBP32, LRRC37A15P, POU5F1P4, MFAP3, MAFG, TEAD1, ZBED6, QSOX2, MTND4P32, LATS2, AGFG1, SCYL2, RP11-397P13.6, SPATA25, PPT1, RB1CC1, NUP58, RBM19, SKIL, ZNF473, ZNF281, GAD2, UAP1L1, UTP20, MED1,
COX6A1P2, RP11-544O24.2, RP11-156P1.2, SMCR8, CLTC, TUT7, LIN54, HRH1, RP11-536L3.4, RP11-14I17.1, PLD6, LSMEM1, SLC7A5P2, TMED7-TICAM2, UHRF2, ADAM21, ADCY10, BRWD3, SNX8, HECTD2, RBM12, RELT, ZBTB34, AP5Z1, SPAG9,
CHRM4, ALKBH1, RP11-192M23.1, RP11-18B3.3, USP36, ZNF322P1, B3GNT5, USP32, ZNF317, KHDC4, KLHL24, LAMP2, SENP1, TET2, TAF4B, ZNF695, TATDN1P1, SLC23A1, SEC24A, ATP8A2P2, NPM1P26, TNKS2, TXLNG, RP11-201O14.1, ZC3H11A,
SLC7A5P1, ANKRD17, ZFYVE1, ARL8B, RC3H1, PSMA2P1, CCDC17, ATG12, PTAR1, KDM6A, RAPGEF6, OSTM1, SAMD8, CTD-2410N18.5, ELK1, CCDC83, EPG5, CTBP2P8, NFIL3, RLIM, AC006539.3, FTH1P15, KRT18P4, PPP2R2A, GNL2,
RPL7AP65, POFUT2, ZNF805, FBXW7, CCDC93, LPIN2, IQCJ, ATP6V0D1, CDK5R1, BLZF1, MOB1A, BTBD1, SNX32, AL590235.1, GPC5, ZKSCAN8, ETF1, LINGO3, RP11-157K17.5, RP11-1070B7.3, PPM1D, CBARP, MORC3, ZNF800, RNF103-CHMP3,
MIPEPP1, OTUD3, USPL1, SP4, TAF2, ADAM11, CWC22, MARK2P17, HEATR1, CD164, RPL21P121, PWWP2A, MIMS1, RP11-635N19.2, ZNF441, ZBTB6, NOC3L, FAM53C, LZTFL1, FERP1, FOXN2, RPRD1B, RP11-45M22.4, C5orf34, PRNP,
PPP1R15B, MTATP6P19, AC007279.2, TAF9, RRAGC, SLC3A2, RP11-575G13.2, LEMD3, AKAP17BP, LGALS8, REST, AC092641.2, GNA13, MED13, RC3H2, TRPC4, FREY1, POU4F3, PDC, RAB8B, DNA2, TNFSF9, FNIP1, PAQR3, ILRUN,
GLA, BRAF, FHIP1A, NPAT, CEP295NL, EIF5, AP004290.1, ARHGAP5, OR7E100P, RRAGD, FEM1C, FLCN, YOD1, KDM5C, KANSL1, SWT1, EYA3, LARP1B, MID1, INTS2, NUP98, HIF1A, AFF4, GPATCH3, REC114

Transcription factor: MYSM1 (Myb like, SWIRM and MPN domains 1)
